mitotic spindle pole body organization
Schizosaccharomyces pombe, Gene Ontology annotations

A process that is carried out at the cellular level which results in the assembly, arrangement of constituent parts, or disassembly of a mitotic spindle pole body.

Identifier: GO:1905047
Parent terms: is a spindle pole body organization
Child terms with annotated genes: initial mitotic spindle pole body separation (2)
Aspect: biological process
Evidence codes: EXP inferred from experiment

Genes annotated directly (1):
- ppc89 (protein Ppc89): involved in, EXP PMID:39471327

Further genes annotated to more specific terms (2):
- cut7 (kinesin-5 family plus-end directed microtubule motor, bimC subfamily Cut7)
- nuf2 (protein Nuf2)
